Organism: Salmonella enterica Typhimurium LT2
Source: iModulonDB, dataset core
Method: independent component analysis of an RNA expression compendium
Expression variance explained: 0.39%

Member genes:
- bioA (STM0793): 7,8-diaminopelargonic acid synthetase [Coenzyme transport and metabolism]
- bioB (STM0794): biotin synthetase [Coenzyme transport and metabolism]
- bioF (STM0795): 7-keto-8-aminopelargonic acid synthetase [Coenzyme transport and metabolism]
- bioC (STM0796): biotin biosynthesis; reaction prior to pimeloyl CoA [Coenzyme transport and metabolism]
- bioD (STM0797): dethiobiotin synthetase [Coenzyme transport and metabolism]

iModulon: birA iModulon
Regulator: birA
Category: Uncharacterized
Overlap with the known regulon: precision 100%, recall 100%
